NAD-cap decapping
Sus scrofa, Gene Ontology annotations

Cleavage of the 5'-NAD-cap of an RNA. The NAD-cap is present at the 5'-end of some RNAs in both bacetria and eukaryotes. While it promotes RNA stability in bacteria, it promotes RNA decay in eukaryotes.

Identifier: GO:0110155
Parent terms: is a RNA decapping
Aspect: biological process
Evidence codes: IEA electronic annotation

Genes annotated directly (3):
- DXO (decapping exoribonuclease): involved in, IEA
- NUDT12 (nudix hydrolase 12): involved in, IEA
- NUDT16 (nudix hydrolase 16): involved in, IEA
